Organism: Homo sapiens
Source: Harmonizome dataset GO Biological Process Annotations 2015
Set type: biological process

Genes (7):
- ETS1 (ETS proto-oncogene 1, transcription factor)
- HIPK2 (homeodomain interacting protein kinase 2)
- PML (PML nuclear body scaffold)
- SRPK2 (SRSF protein kinase 2)
- SUMO1 (small ubiquitin like modifier 1)
- USPL1 (ubiquitin specific peptidase like 1)
- ZPR1 (ZPR1 zinc finger)

Set: nuclear body organization
A process that is carried out at the cellular level which results in the assembly, arrangement of constituent parts, or disassembly of any of the extra-nucleolar nuclear domains usually visualized by confocal microscopy and fluorescent antibodies to specific proteins. (Gene Ontology, GO_0030575)
Link: http://amigo.geneontology.org/amigo/term/GO:0030575
